MARK1 (microtubule affinity regulating kinase 1)
Homo sapiens, KEA3, GTEx.coexp library

Content: genes co-expressed with the kinase across GTEx samples

Co-expressed genes (300):
RNF180, KCNJ3, SGIP1, SGSM1, HACE1, SPIN1, KRT222, C3orf70, BRMS1L, DDHD2, KIF3C, CAMTA1, ANK2, MTMR9, PNMA1, MMP16, CALM1, GDAP1L1, MAP1A, NAPB, SOBP, NAP1L3, NAP1L5, RPRD1A, AKTIP,
MAGEE1, MLLT11, GDI1, SYNDIG1, ZFP28, SLC6A17, CNRIP1, LIFR-AS1, PDE1A, DNAJC18, FBLL1, CDK14, MAP9, TCEAL6, ITPR1, SLC4A10, CLASP2, YWHAG, FAM168B, CALM2, TNRC6C, PABPC1L2A, HMGCLL1, TCEAL7, SYT1,
LINC00641, CRYZL1, AKAP6, BCL2L2, PJA2, PJA1, MAP6, GNPDA2, MEGF8, CSRNP2, SYN2, ZC3H12B, KIFBP, MAPK10, KIFAP3, CBX7, MOAP1, ANKRD34C, NLGN1, ATCAY, PCDHB6, HTR2A, FAM20B, FAXC, CLIP3,
KLC1, NALCN, GFOD1, ICA1L, KCND3, MAGEE2, FAM168A, DOCK3, CSRNP3, PELI3, ZNF470, APBA1, RAB6B, GRIN2A, AAK1, CBX6, RGS7BP, NTRK3, MAPK9, NUDCD3, ZMYND11, DCTN1, DYNC1I1, TRAPPC6B, CADPS,
NALF1, RNF41, ACTR6, GPRASP2, SVOP, REEP1, TRIM23, RNF11, RAB9B, INA, PCDHB10, ADGRB3, SNAP91, EID2B, PTK2, NGRN, DMWD, CTXN2, HDGFL3, CDS2, DYNLT3, GARNL3, NKIRAS1, B4GAT1, RCAN2,
GDAP1, ZDHHC15, NYAP1, SCN3A, TRIM37, ZCCHC18, MYEF2, UBE2V2, MPP2, WDR7, PNMA8A, KCNA2, NRSN2, PAFAH1B1, KIF3A, OTUD6B-AS1, TRPC1, SEPTIN3, OLFM3, C1orf216, RTL8C, BRSK1, FAM241B, TSPYL4, TSPYL3,
FRS3, ABI2, KCNIP4, ARHGEF25, SYT3, PLEKHA3, PFN2, TTC7B, AJM1, POLR2K, VAMP4, TAGLN3, ERC1, ERC2, GALNT17, BBS7, GNG3, CCDC92, INPP5F, USP11, GPRASP3, CELF4, DUSP8, PCDHB17P, SLC45A1,
AMPH, ARL3, AKT3, CCDC184, MAPRE2, FAM66C, CHIC1, GRIA2, ARHGEF9, RTN1, PRNP, SMIM10L2B, NEGR1, ATL1, NECAB1, LIN52, SKP1, DIP2C, GNAZ, ADGRL3, PREPL, ELAVL4, KATNAL1, EID1, KCNC4,
NAPG, LRRC49, SYP, APBB1, KLC2, TMEM35A, TCEAL2, BEX4, MOCS2, ADAM23, PPP1R3F, GUCY1B1, PABPC1L2B, TTLL7, ATP9A, CAMSAP2, ZNF25, VPS45, RNFT2, ATP1A3, GABRG2, CDC42BPA, FAM133A, DNM1L, ZSCAN18,
PRKACB, SERGEF, SYNJ1, MICU3, TMEM130, GLRB, SNAP25-AS1, CEP15, SSBP3, TERF2IP, NDFIP1, FAM228B, SULT4A1, CTIF, CRMP1, SCAMP1, NBEA, TMEM240, FAM131A, SCOC, IGIP, NOL4, MYT1L, SMIM17, RAB3A,
RPS6KL1, ATP6V1E1, NAP1L2, ARHGAP44, BMERB1, RTL5, REEP2, NPTN, SERP2, TMEM242, TCEAL5, PPFIA2, MAP1B, NEXMIF, DACT3, MAGI2, RIMKLA, FBXL2, MAGEH1, TAF9B, DNAL1, BCAP29, DLGAP1, MPDZ, NDRG3,
RALYL, NCKAP1, PIN1, RAB6A, YWHAH, BOLA3-DT, SPRYD3, RUSC2, NMNAT2, UBE2E2, TMEM59L, DIXDC1, FZD3, FRY, MRFAP1, TCEA2, ARL6, VAMP2, SV2A, MAP1LC3A, NOVA1, SERINC1, HABP4, ZNF667-AS1, SYT13
